aldehyde dehydrogenase (NAD) activity (GO:0004029)
Caenorhabditis elegans, WormEnrichr library GO Molecular Function AutoRIF

Set type: genes linked to the term through PubMed papers that mention both

Genes (25):
- F40A3.3 (Phosphatidylethanolamine-binding protein;Phosphatidylethanolamine-binding protein homolog F40A3.3)
- rsp-3 (putative splicing factor, arginine/serine-rich 3)
- dhs-19 (DeHydrogenases, Short chain)
- hsp-60 (Chaperonin homolog Hsp-60, mitochondrial;Heat shock protein 60)
- alh-1 (Aldehyde dehydrogenase domain-containing protein;aldehyde dehydrogenase (NAD(+)))
- daf-16 (Forkhead box protein O)
- asp-1 (Aspartic protease 1)
- pdi-3 (Protein disulfide-isomerase)
- dhs-3 (Protein dhs-3)
- rho-1 (Ras-like GTP-binding protein rhoA)
- adh-1 (Alcohol dehydrogenase 1)
- cysl-3 (Cysteine synthase 3)
- rha-1 (ATP-dependent RNA helicase A;RNA helicase)
- alh-6 (Aldehyde dehydrogenase domain-containing protein;L-glutamate gamma-semialdehyde dehydrogenase)
- sfa-1 (Branchpoint-bridging protein)
- mlc-1 (Myosin regulatory light chain 1)
- nap-1 (Nucleosome assembly protein 1-like 1)
- lin-28 (Protein lin-28)
- pyp-1 (Inorganic pyrophosphatase 1)
- alh-13 (Glutamate 5-kinase)
- Y105E8A.20 (Methionine--tRNA ligase)
- dhs-4 (Short-chain dehydrogenase/reductase 3)
- iff-1 (Eukaryotic translation initiation factor 5A;Eukaryotic translation initiation factor 5A-1;Translation elongation factor IF5A C-terminal domain-containing protein)
- rpl-18 (Large ribosomal subunit protein eL18)
- dhs-9 (Dehydrogenase/reductase SDR family member 1)
